Organism: Homo sapiens
Source: Enrichr library Rare Diseases GeneRIF ARCHS4 Predictions
Set type: genes associated with a disease
Resource: https://www.ncbi.nlm.nih.gov/gene/about-generif

Genes (200):
TRIOBP, ASAP3, PALM2AKAP2, SNX33, AEBP1, DENND2B, SASH1, TIMP2, C1orf198, CAVIN1, GPX8, PARVA, COL4A1, DOCK1, COL5A1, CDH11, SCARF2, ALDH1L2, TNS1, PDLIM7, IL6ST, HTRA1, PXDC1, FBLIM1, CALHM5,
FKBP9, FAM114A1, SH3PXD2B, TNS2, PXDN, PLXND1, SVEP1, NID2, RRBP1, FSTL1, TNS3, COL3A1, C1R, ABI3BP, TPM4, P3H1, CCN2, DLC1, FRMD6, DCN, DCHS1, IGFBP7, FZD4, ADAMTS7, COL6A3,
EPAS1, SERPINH1, CRIM1, COL16A1, MFGE8, LTBP2, PALLD, SRPX, LOX, HTRA3, ISLR, EMILIN1, PMP22, COLEC12, DMPK, MXRA8, LRRC32, ZNF469, SERPINF1, LRP1, NTN4, EVC, EHD2, MRC2, CTHRC1,
VASN, TEAD3, CALD1, FBLN5, CLIC4, TSPAN9, MYO1C, PCDHGA12, PTPRM, EFEMP2, LAMA2, NID1, COL15A1, MMP2, PLPP3, PAMR1, FMOD, CALU, LTBP1, MYL9, FKBP10, LOXL1, PTGIS, HSPG2, COL1A1,
MXRA5, COL11A1, PCOLCE, MMP14, CLMP, H6PD, BGN, FBN1, ELN, COL12A1, CKAP4, SRPX2, COL1A2, LTBP4, COL4A2, SSC5D, PLOD1, KIRREL1, SELENON, FERMT2, HEG1, ARHGEF40, COL14A1, ADGRA2, EFEMP1,
P3H3, FNDC3B, SERPING1, SH3PXD2A, ZCCHC24, SLIT3, THBS2, MCAM, PDGFRA, LOXL2, ANTXR1, EXT1, C1S, ITGB5, GPC6, PDGFRB, FN1, PRRX1, COPZ2, ACVRL1, KANK2, ITGBL1, ADAMTS12, LAMB1, ADAM33,
SPARC, NDST1, RPS6KA2, NOTCH2, MFAP4, PODN, TAGLN, SLC12A4, CCDC80, COL6A1, ADGRL2, ARHGEF17, LAMC1, LAMA4, GASK1B, CD248, COL6A2, ANO6, JCAD, ITGAV, DDR2, NFATC4, COL8A1, LAMB2, SEPTIN11,
MFAP5, ANGPTL2, TGFBR2, FBLN2, MYLK, PHLDB1, ITGA11, CYBRD1, IL1R1, RECK, GAS6, MRGPRF, TRAM2, PTK7, ITGB1, THBS1, IGFBP4, GAS1, ADAMTS2, BMP1, SYDE1, COL5A2, RCN3, CREB3L1, CD151

Set: Vitreoretinal degeneration
